Set: KE37
Species: Homo sapiens
Database: Harmonizome dataset CCLE Cell Line Gene CNV Profiles
Description: Human T cell leukemia cell line; established from a 27-year-old man with acute lymphoblastic leukemia (ALL) in 1979. (BRENDA Tissue and Enzyme Source Ontology, BTO_0002547)
Set type: cell line
Association: gene-cell line associations by copy number variation of gene across cell lines
Measurement: copy number variation by microarray

High copy number (21):
- AKR7L (aldo-keto reductase family 7 like (gene/pseudogene))
- SLC28A1 (solute carrier family 28 member 1)
- KIFAP3 (kinesin associated protein 3)
- VBP1 (VHL binding protein 1)
- LINC01193 (long independently transcribed non-coding RNA 1193)
- NF1P2 (neurofibromin 1 pseudogene 2)
- LOC642423
- LOC649352 (ubiquitin carboxyl-terminal hydrolase 17-like protein 2-like)
- DEFB109A (defensin beta 109A (pseudogene))
- LOC100506990
- SHLD2 (shieldin complex subunit 2)
- FAM149A (family with sequence similarity 149 member A)
- CFAP418-AS1 (CFAP418 antisense RNA 1)
- QRICH2 (glutamine rich 2)
- ZNF552 (zinc finger protein 552)
- AGAP4 (ArfGAP with GTPase domain, ankyrin repeat and PH domain 4)
- SLC35E2A (solute carrier family 35 member E2A (pseudogene))
- CDK11B (cyclin dependent kinase 11B)
- CDK11A (cyclin dependent kinase 11A)
- FAM66A (family with sequence similarity 66 member A)
- GOLGA8CP (golgin A8 family member C, pseudogene)

Low copy number (48):
- LOC729609 (uncharacterized LOC729609)
- MIR1208 (microRNA 1208)
- MIR1207 (microRNA 1207)
- MIR1206 (microRNA 1206)
- LINC00977 (long independently transcribed non-coding RNA 977)
- BCLAF3 (BCLAF1 and THRAP3 family member 3)
- SPHKAP (SPHK1 interactor, AKAP domain containing)
- MIR1205 (microRNA 1205)
- MIR1204 (microRNA 1204)
- TMEM192 (transmembrane protein 192)
- SCAND1 (SCAN domain containing 1)
- RTN4 (reticulon 4)
- MDGA2 (MAM domain containing glycosylphosphatidylinositol anchor 2)
- PCLO (piccolo presynaptic cytomatrix protein)
- PHF20 (PHD finger protein 20)
- ADAM18 (ADAM metallopeptidase domain 18)
- ADAM2 (ADAM metallopeptidase domain 2)
- PVT1 (Pvt1 oncogene)
- EMB (embigin)
- MIR548F2 (microRNA 548f-2)
- MTRNR2L6 (MT-RNR2 like 6 (pseudogene))
- MAML2 (mastermind like transcriptional coactivator 2)
- KCNH5 (potassium voltage-gated channel subfamily H member 5)
- OSBPL10 (oxysterol binding protein like 10)
- THSD4 (thrombospondin type 1 domain containing 4)
- STMND1 (stathmin domain containing 1)
- PRSS1 (serine protease 1)
- PDE1A (phosphodiesterase 1A)
- LOC100505549
- GBP3 (guanylate binding protein 3)
- NOXO1 (NADPH oxidase organizer 1)
- TBL3 (transducin beta like 3)
- IKZF2 (IKAROS family zinc finger 2)
- TUSC7 (tumor suppressor candidate 7)
- TANC1 (tetratricopeptide repeat, ankyrin repeat and coiled-coil containing 1)
- ATP8B1 (ATPase phospholipid transporting 8B1)
- TMEM253 (transmembrane protein 253)
- LINC00641 (long independently transcribed non-coding RNA 641)
- ZNF219 (zinc finger protein 219)
- ARHGEF40 (Rho guanine nucleotide exchange factor 40)
- RNASE7 (ribonuclease A family member 7)
- RNASE8 (ribonuclease A family member 8)
- SLC39A2 (solute carrier family 39 member 2)
- NDRG2 (NDRG family member 2)
- TPPP2 (tubulin polymerization promoting protein family member 2)
- OR4K14 (olfactory receptor family 4 subfamily K member 14)
- OR4K15 (olfactory receptor family 4 subfamily K member 15)
- OR5AU1 (olfactory receptor family 5 subfamily AU member 1)
